Organism: Homo sapiens
Source: Enrichr library Enrichr Users Contributed Lists 2020
Set type: gene lists contributed by users
Resource: https://maayanlab.cloud/Enrichr

Genes (42):
SOX2 FAS TRAF5 SOX14 IRS2 CEBPA IRS1 WNT10A SIRT1 SLC2A6 SOX6 TNFRSF11A SOX17 CEBPB SOX18 SOX10 TNIP1 WNT10B C1QTNF3 PPARG ACAA2 AAMDC TNFRSF21 WNT5A TNFAIP6
SOX7 TNFRSF1A TNFAIP3 TNFAIP2 CD38 WIF1 PPARGC1A SOX9 TRAF1 TNFRSF1B FABP3 TNFRSF25 LEPR KLF13 PPARA ROR1 ADIPOR2

Gene list: RANK role in liver
